autosomal recessive spinocerebellar ataxia 4
Xenopus tropicalis, Alliance of Genome Resources disease annotations

An autosomal recessive cerebellar ataxia characterized by ataxic gait with spasticity, hyperreflexia of the lower limbs, and mitochondrial defects that has material basis in homozygous or compound heterozygous mutation in the VPS13D gene on chromosome 1p36.22-p36.21.

Identifier: DOID:0111611
Synonyms: autosomal recessive cerebellar ataxia-saccadic intrusion syndrome; SCA24; SCAR4; SCASI; spinocerebellar ataxia 24; spinocerebellar ataxia with saccadic intrusions
Parent terms: is a autosomal recessive cerebellar ataxia
Evidence codes: IEA electronic annotation

Associated genes (3):
- vps13a (vacuolar protein sorting 13 homolog A): implicated via orthology, IEA based on VPS13 (Sce)
- vps13c (vacuolar protein sorting 13 homolog C): implicated via orthology, IEA based on VPS13 (Sce)
- vps13d (vacuolar protein sorting 13 homolog D): implicated via orthology, IEA based on VPS13D (Hsa), Vps13D (Dme)
